Set: factor viii deficiency
Species: Homo sapiens
Database: Harmonizome dataset DISEASES Text-mining Gene-Disease Association Evidence Scores
Description: An X-linked disease that has_material_basis_in Factor VIII deficiency, which results in the formation of fibrin deficient clots which makes coagulation much more prolonged. The disease is inherited as an X-linked recessive trait. (Human Disease Ontology, DOID_12134)
Set type: disease
Association: gene-disease associations from automated text-mining of biomedical literature
Measurement: association by text-mining

Genes (22):
- F8 (coagulation factor VIII)
- F5 (coagulation factor V)
- LMAN1 (lectin, mannose binding 1)
- MCFD2 (multiple coagulation factor deficiency 2, ER cargo receptor complex subunit)
- F9 (coagulation factor IX)
- F3 (coagulation factor III, tissue factor)
- F7 (coagulation factor VII)
- VWF (von Willebrand factor)
- SERPINA5 (serpin family A member 5)
- F2 (coagulation factor II, thrombin)
- F12 (coagulation factor XII)
- TFPI (tissue factor pathway inhibitor)
- COX5A (cytochrome c oxidase subunit 5A)
- SSB (small RNA binding exonuclease protection factor La)
- SERPINC1 (serpin family C member 1)
- ST14 (ST14 transmembrane serine protease matriptase)
- ITM2B (integral membrane protein 2B)
- MARK3 (microtubule affinity regulating kinase 3)
- MARK2 (microtubule affinity regulating kinase 2)
- FCER1A (Fc epsilon receptor Ia)
- FCGR2B (Fc gamma receptor IIb)
- MAPK1 (mitogen-activated protein kinase 1)
